microRNA: mmu-miR-7028-3p
Species: Mus musculus
Database: DIANA-TarBase v9

Targets supported by HITS-CLIP (1):
- Flnb (filamin, beta)
